Organism: Homo sapiens
Source: Enrichr library PheWeb 2019
Set type: genes mapped to variants associated with a trait
Resource: http://pheweb.sph.umich.edu/

Genes (26):
- TBC1D4 (TBC1 domain family member 4)
- AL050303.1
- KHSRP (KH-type splicing regulatory protein)
- ADGRA3 (adhesion G protein-coupled receptor A3)
- PTPRR (protein tyrosine phosphatase receptor type R)
- PDCD5 (programmed cell death 5)
- KCNH5 (potassium voltage-gated channel subfamily H member 5)
- PDXK (pyridoxal kinase)
- C12orf42 (chromosome 12 open reading frame 42)
- BRINP2 (BMP/retinoic acid inducible neural specific 2)
- NPHP4 (nephrocystin 4)
- SLC6A2 (solute carrier family 6 member 2)
- LEKR1 (leucine, glutamate and lysine rich 1)
- AGAP1 (ArfGAP with GTPase domain, ankyrin repeat and PH domain 1)
- DYNC2I1 (dynein 2 intermediate chain 1)
- CNTN5 (contactin 5)
- RNASE2 (ribonuclease A family member 2)
- ZNF320 (zinc finger protein 320)
- HIF1AN (hypoxia inducible factor 1 subunit alpha inhibitor)
- RP11-257K9.8
- KLF5 (KLF transcription factor 5)
- SPRY1 (sprouty RTK signaling antagonist 1)
- FNDC3B (fibronectin type III domain containing 3B)
- RAB11FIP3 (RAB11 family interacting protein 3)
- TBC1D32 (TBC1 domain family member 32)
- IL12B (interleukin 12B)

Gene set: Inflammatory diseases of female pelvic organs
